# GO0005614 interstitial matrix

Organism: Homo sapiens
Source: miEAA, miRWalk GO mature

microRNAs (7):
hsa-miR-124-3p, hsa-miR-877-3p, hsa-miR-26b-5p, hsa-miR-335-5p, hsa-miR-1-3p, hsa-miR-16-5p, hsa-miR-98-5p
